amacrine cell differentiation (GO:0035881)
Rattus norvegicus, miEAA, GO Annotations indirect mature

microRNAs (6):
rno-miR-30a-5p, rno-miR-383-5p, rno-miR-338-3p, rno-miR-190a-5p, rno-miR-124-3p, rno-miR-30c-5p
